# PMC3551337 F2

Organism: Homo sapiens
Source: Enrichr library PFOCR Pathways 2023
Set type: genes read from a pathway figure of a published paper
Resource: https://pfocr.wikipathways.org/

Genes (13):
PDK1 BCR TRAF3 MTOR MDM2 ATM CDK2 RELB RELA TSC2 TRAF2 SYK PTEN

Study: PMC3551337
